Organism: Homo sapiens
Source: MSigDB 2026.2.Hs, GO molecular function

Members (6):
COIL, GEMIN5, ISG20, SNRNP70, SNRPA, SNRPB2

Gene set: GOMF_U1_SNRNA_BINDING
U1 snRNA binding
Exact source: GO:0030619
